Organism: Mus musculus
Source: Enrichr library KOMP2 Mouse Phenotypes 2022
Set type: genes associated with a phenotype
Resource: https://www.mousephenotype.org/

Genes (60):
Abca7, Abcg8, Adad1, Anxa1, Asxl1, Bola2, Bzw2, Cand2, Cenpo, Chn1, Cp, Cyp7a1, Fam217b, Fbxo11, Fbxo7, Fto, Gimap6, Gnao1, Gpr146, Ipo11, Jmjd8, Kcne2, Lonp1, Man2a1, Mfsd2b,
Mzb1, Nek11, Neurl2, Nub1, Parvb, Pdcd6ip, Pepd, Pkp4, Plcz1, Polr2h, Prkab1, Prom2, Rad1, Rap2b, Rhbg, Rida, Rin3, Rps6kl1, Sfrp5, Sidt2, Slc29a3, Slc46a1, Slc46a3, Smoc1, Snip1,
Snx5, Sptssb, Tnip1, Trim56, Ube3c, Wdr36, Wee2, Ywhab, Zfp69, Zwilch

Gene set: Decreased Circulating Iron Level (MP:0004151)
